Gene set: SH3PXD2A-AS1
Species: Homo sapiens
Database: Enrichr library lncHUB lncRNA Co-Expression
Set type: genes whose expression correlates most with the named gene across public RNA-seq samples
Resource: https://amp.pharm.mssm.edu/lnchub/

Genes (100):
TRIM29, S100A14, IPPK, PITX1, NIBAN2, ULBP2, PGLYRP3, SPINK5, S100A16, KLK10, RNF222, SOWAHC, GPR87, CNFN, GLTP, GBP6, IL1RN, RAET1E, GJB2, MICALL1, DSG3, KRT6C, CLTB, PPL, DSC3,
LTB4R2, LYPD3, BICD2, NIPAL4, PKP1, SLC10A6, KRT6B, CIMAP2, SPRR1B, PTK6, SPRR2D, RNASE7, SAMD9, ZNF750, OVOL1, HCAR2, SDR9C7, LAD1, CLCA2, TRIM7, KRT14, BMAL2, CSTA, MXD1, ADGRF4,
SH3RF2, GJB6, PKP3, SBSN, PPP1R13L, MEAK7, TGM1, TUBA4A, ZNF185, TTC22, C6orf132, PLEKHN1, TRIM16, DSP, DSC2, SACK1C, CSTB, GJB3, SACK1B, EVPL, KLK13, KLC3, GNA15, A2ML1, SPRR1A,
SERPINB5, SFN, SACK1A, IVL, SACK1G, PERP, RAET1L, PLA2G4E, TMPRSS11F, CRYBG2, NCCRP1, NECTIN1, TMEM40, CERS3, GJB5, TMEM154, SULT2B1, SERPINB1, CYSRT1, DUSP7, GSDMC, KRT3, KRT6A, PRSS27, DENND2C
